# chromosome localization

Organism: Macaca mulatta
Source: Gene Ontology annotations
Aspect: biological process
Evidence codes: IBA biological aspect of ancestor; IEA electronic annotation

Any process in which a chromosome is transported to, or maintained in, a specific location.

Genes annotated directly (2):
- NDE1 (nudE neurodevelopment protein 1): involved in, IEA; IBA
- NDEL1 (nudE neurodevelopment protein 1 like 1): involved in, IBA

Further genes annotated to more specific terms (94):
PSRC1, BECN1, KIF14, KNL1, CENPF, EML4, TEX14, CDT1, SNTB2, CENPA, NUF2, CHMP2B, PIBF1, SKA3, MAD1L1, CCDC66, NUP62, CENPE, ZW10, SKA1, SKA2, H3-3B, FBXO47, CEP57L1, BUB3,
CEP57, MIS12, KPNB1, CHMP7, ANKRD53, INCENP, NUP98, KIF18B, GEM, SOX7, KIF18A, SPDL1, TTK, VPS4B, RB1, KIF22, NUDC, AURKB, CHMP6, CHMP1B, TRAPPC12, NDC80, RAB24, ZNF207, SPC24,
TM9SF1, MAP1S, CUL3, A0A1D5QK65, CHMP4A, SUN1, CHMP5, KIF2B, XRCC4, RRS1, CENPQ, LMNA, KIF2C, ZWINT, MAJIN, CDCA8, SPC25, BOD1, VPS4A, KASH5, CHMP4C, ABRAXAS2, MAPRE1, TERB2, KIFC1,
ABRAXAS1, CHAMP1, CHMP2A, CCNB1, KATNB1, CDC23, RAB11A, CHMP4B, MEIOC, DCTN2, TERB1, CENPC, NUP160, SGO1, CHMP3, SPICE1, EML3, H3Y1, A0A5F8A6J7

Identifier: GO:0050000
Synonyms: chromosome localisation; establishment and maintenance of chromosome localization; establishment and maintenance of chromosome position
Parent terms: is a organelle localization
Child terms with annotated genes: homologous chromosome orientation in meiotic metaphase I (1); telomere localization (8); chromosome movement towards spindle pole (5); metaphase chromosome alignment (82); chromosome localization to nuclear envelope involved in homologous chromosome segregation (6); chromosome attachment to the nuclear envelope (7); microtubule plus-end directed mitotic chromosome migration (1)
